Set: PMC4918724 F5
Species: Homo sapiens
Database: Enrichr library PFOCR Pathways 2023
Study: PMC4918724
Set type: genes read from a pathway figure of a published paper
Resource: https://pfocr.wikipathways.org/

Genes (10):
SDHB, COX17, NDUFB3, SDHC, NDUFB4B, NDN, NDUFB4, NDUFB4C, SDHD, SDHA
